MAX (Homo sapiens): relations recorded in curated interaction databases (part 1 of 2)

MAX interacts with AASDHPPT (BIND) [PMID 12808131]; ABCB10 (BIND) [PMID 12808131]; ABCB6 (BIND) [PMID 12808131]; ABCB9 (BIND) [PMID 12808131]; ABCC4 (BIND) [PMID 12808131]; ABCE1 (BIND) [PMID 12808131]; ABCG1 (BIND) [PMID 12808131]; ABI3 (BIND) [PMID 12808131]; ABT1 (BIND) [PMID 12808131]; ACAD8 (BIND) [PMID 12808131]; ACLY (BioGRID) [PMID 24981860]; ACOT8 (BIND) [PMID 12808131]; ACOX3 (BIND) [PMID 12808131]; ACSS2 (BIND) [PMID 12808131]; ACTL6A (BioGRID) [PMID 29028833]; ACTL6B (BioGRID) [PMID 29028833]; ACTR1A (BIND) [PMID 12808131]; ACTR3 (BIND) [PMID 12808131]; ADAM22 (BIND) [PMID 12808131]; ADGRE5 (BIND) [PMID 12808131]; AGPS (BIND) [PMID 12808131]; AGRN (BioGRID) [PMID 33961781]; AHCYL1 (BIND) [PMID 12808131]; AIFM1 (BIND) [PMID 12808131]; AIMP2 (BIND) [PMID 12808131].
MAX interacts with AIP (IntAct) [PMID 20195357]; AKAP10 (BIND) [PMID 12808131]; AKAP9 (BIND) [PMID 12808131]; AKR7A2 (BIND) [PMID 12808131]; ALKBH1 (BIND) [PMID 12808131]; ALOXE3 (BIND) [PMID 12808131]; AMD1 (BIND) [PMID 12808131]; AMMECR1 (BIND) [PMID 12808131]; ANAPC10 (BIND) [PMID 12808131]; ANKFY1 (DIP) [PMID 27281218]; AP4B1 (BIND) [PMID 12808131]; AP4E1 (BIND) [PMID 12808131]; AP4M1 (BIND) [PMID 12808131]; AP4S1 (BIND) [PMID 12808131]; APBA3 (BIND) [PMID 12808131]; APBB3 (BIND) [PMID 12808131]; APEH (BIND) [PMID 12808131]; APPL1 (BIND) [PMID 12808131]; ARFIP2 (BIND) [PMID 12808131]; ARFRP1 (BIND) [PMID 12808131]; ARG1 (IntAct/BioGRID) [PMID 27705803]; ARGLU1 (IntAct) [PMID 30698747]; ARHGEF7 (BIND) [PMID 12808131]; ARID4A (BIND) [PMID 12808131]; ARID4B (BioGRID) [PMID 33961781].
MAX interacts with ARL1 (BIND) [PMID 12808131]; ARL6IP5 (BIND/BioGRID) [PMID 12808131, 22939629]; ARPC4 (BIND) [PMID 12808131]; ARPP19 (BIND) [PMID 12808131]; ARRB2 (BIND) [PMID 12808131]; ASAH1 (BIND) [PMID 12808131]; ASB1 (BIND) [PMID 12808131]; ASF1A (BioGRID) [PMID 23602572]; ASF1B (BIND) [PMID 12808131]; ASH2L (BIND) [PMID 12808131]; ATF1 (BioGRID) [PMID 20195357]; ATF4 (BIND) [PMID 12808131]; ATF6 (BIND) [PMID 12808131]; ATF6B (BIND) [PMID 12808131]; ATG12 (BIND) [PMID 12808131]; ATM (BIND) [PMID 12808131]; ATP2C1 (BIND) [PMID 12808131]; ATP5F1B (BIND) [PMID 12808131]; ATP5F1C (BIND) [PMID 12808131]; ATP5F1E (BIND) [PMID 12808131]; ATP5MC2 (BIND) [PMID 12808131]; ATP6V1D (BIND) [PMID 12808131]; ATXN10 (BIND) [PMID 12808131]; AUP1 (BIND) [PMID 12808131]; AZIN1 (BIND) [PMID 12808131].
MAX interacts with B4GALT7 (BIND) [PMID 12808131]; BAG5 (BIND) [PMID 12808131]; BANP (IntAct/BioGRID) [PMID 25416956]; BARD1 (BIND) [PMID 12808131]; BAZ1A (IntAct/BioGRID) [PMID 25609649]; BAZ1B (BIND) [PMID 12808131]; BCKDHA (BIND) [PMID 12808131]; BCKDHB (BIND) [PMID 12808131]; BFSP2 (IntAct/BioGRID) [PMID 28514442, 33961781]; BIRC6 (BIND) [PMID 12808131]; BLK (BIND) [PMID 12808131]; BLOC1S1 (HPRD) [PMID 10611234]; BLVRB (BIND) [PMID 12808131]; BLZF1 (BIND) [PMID 12808131]; BMAL1 (IntAct/BioGRID) [PMID 27173435]; BRD8 (BioGRID) [PMID 20946988, 29028833, 31753913]; BRMS1 (BioGRID) [PMID 33961781]; BRMS1L (BioGRID) [PMID 33961781]; BSG (BIND) [PMID 12808131]; BTBD1 (BIND) [PMID 12808131]; BTD (BIND) [PMID 12808131]; BTN2A1 (BIND) [PMID 12808131]; BUB3 (BIND) [PMID 12808131]; BUD23 (BIND) [PMID 12808131]; C9orf43 (BIND) [PMID 12808131].
MAX interacts with CACNB1 (BIND) [PMID 12808131]; CACNG3 (BIND) [PMID 12808131]; CACYBP (BIND) [PMID 12808131]; CAD (BIND) [PMID 12808131]; CALM1 (BIND) [PMID 12808131]; CALM2 (BIND) [PMID 12808131]; CALM3 (BIND) [PMID 12808131]; CALR (BIND) [PMID 12808131]; CAPZA1 (BIND) [PMID 12808131]; CASP5 (HPRD) [PMID 11535131]; CASP7 (HPRD) [PMID 11535131]; CASP8AP2 (BIND) [PMID 12808131]; CAVIN1 (IntAct/BioGRID) [PMID 27173435]; CBFA2T2 (DIP) [PMID 27281218]; CBFA2T3 (DIP) [PMID 27281218]; CBX1 (IntAct/BioGRID) [PMID 24981860, 27705803]; CBX3 (IntAct/DIP/BioGRID/HPRD) [PMID 12004135, 17468742, 24981860, 27705803, 29028833]; CBX5 (BIND) [PMID 12808131]; CCAR2 (IntAct) [PMID 17314511]; CCDC6 (BIND/BioGRID) [PMID 12808131, 33961781]; CCDC88A (DIP) [PMID 27281218]; CCDC93 (IntAct/BioGRID) [PMID 27173435]; CCHCR1 (IntAct/BioGRID) [PMID 27173435]; CCL1 (IntAct) [PMID 33179750]; CCNT1 (BioGRID) [PMID 17700062].
MAX interacts with CCT7 (BIND) [PMID 12808131]; CCT8 (BIND) [PMID 12808131]; CD164 (BIND) [PMID 12808131]; CD2AP (BIND) [PMID 12808131]; CD6 (BIND) [PMID 12808131]; CD79B (BIND) [PMID 12808131]; CDC16 (BIND) [PMID 12808131]; CDC25A (BIND) [PMID 12808131]; CDC25B (BIND) [PMID 12808131]; CDC6 (BIND) [PMID 12808131]; CDK16 (BIND) [PMID 12808131]; CDK6 (BIND) [PMID 12808131]; CDKL3 (BIND) [PMID 12808131]; CDKN1B (BIND) [PMID 12808131]; CEBPA (BioGRID) [PMID 17082780]; CEBPZ (BIND) [PMID 12808131]; CEP83 (BIND) [PMID 12808131]; CEPT1 (BIND) [PMID 12808131]; CES2 (BIND) [PMID 12808131]; CH25H (BIND) [PMID 12808131]; CHD1L (BIND) [PMID 12808131]; CHD8 (BioGRID) [PMID 35831314]; CHERP (BIND) [PMID 12808131]; CHMP1A (BioGRID) [PMID 33961781]; CHRAC1 (BIND) [PMID 12808131].
MAX interacts with CIAO1 (BIND) [PMID 12808131]; CIB1 (BIND) [PMID 12808131]; CIR1 (BIND) [PMID 12808131]; CISH (BIND) [PMID 12808131]; CKS2 (BIND) [PMID 12808131]; CLCN2 (BIND) [PMID 12808131]; CLCN3 (BIND) [PMID 12808131]; CLCN6 (BIND) [PMID 12808131]; CLIP2 (IntAct/BioGRID) [PMID 20936779]; CLN3 (BIND) [PMID 12808131]; CLOCK (IntAct/BioGRID) [PMID 27173435]; CNDP2 (BIND) [PMID 12808131]; CNIH1 (BIND) [PMID 12808131]; CNOT4 (BIND) [PMID 12808131]; CNOT9 (BIND) [PMID 12808131]; CNPY2 (BIND) [PMID 12808131]; CNTN2 (BIND) [PMID 12808131]; COG5 (BIND) [PMID 12808131]; COIL (BIND) [PMID 12808131]; COPS2 (BIND) [PMID 12808131]; COPS3 (BIND) [PMID 12808131]; COPS5 (IntAct/BioGRID) [PMID 20936779]; COPS7A (BIND) [PMID 12808131]; CORO1C (BIND) [PMID 12808131]; COX15 (BIND) [PMID 12808131].
MAX interacts with COX4I1 (BIND) [PMID 12808131]; COX7A2L (BIND) [PMID 12808131]; COX7C (BIND) [PMID 12808131]; CPSF1 (BIND) [PMID 12808131]; CPSF6 (BioGRID) [PMID 22939629]; CR2 (BIND) [PMID 12808131]; CRADD (BIND) [PMID 12808131]; CREB1 (BIND) [PMID 12808131]; CREBL2 (BIND) [PMID 12808131]; CRIPT (BIND) [PMID 12808131]; CSDE1 (BIND) [PMID 12808131]; CSF2RB (BIND) [PMID 12808131]; CSNK2A1 (BioGRID/HPRD) [PMID 1935896, 11535131, 35271311]; CSNK2B (BIND) [PMID 12808131]; CSTF1 (BIND) [PMID 12808131]; CSTF2 (BioGRID) [PMID 22939629]; CSTF3 (BIND) [PMID 12808131]; CTDSP1 (BIND) [PMID 12808131]; CTSC (BIND) [PMID 12808131]; CUL5 (BIND) [PMID 12808131]; CUTA (BIND) [PMID 12808131]; CUX1 (IntAct/BioGRID) [PMID 20936779]; CWC27 (BIND) [PMID 12808131]; CXXC1 (BIND) [PMID 12808131]; CYB561D2 (BIND) [PMID 12808131].
MAX interacts with CYBA (BIND) [PMID 12808131]; CYP20A1 (BIND) [PMID 12808131]; CYTH2 (BIND) [PMID 12808131]; CYTH4 (BIND) [PMID 12808131]; CYTIP (BIND) [PMID 12808131]; DAP3 (BIND) [PMID 12808131]; DARS1 (BIND) [PMID 12808131]; DAXX (BIND/BioGRID) [PMID 12808131, 35831314]; DBI (BIND) [PMID 12808131]; DBP (BIND) [PMID 12808131]; DCAF11 (BIND) [PMID 12808131]; DCAF8 (BIND) [PMID 12808131]; DCTN3 (BIND) [PMID 12808131]; DCTN4 (BIND) [PMID 12808131]; DDB1 (BIND) [PMID 12808131]; DDX1 (BIND) [PMID 12808131]; DDX10 (BIND) [PMID 12808131]; DDX17 (BIND) [PMID 12808131]; DDX19A (BIND) [PMID 12808131]; DDX3X (BIND) [PMID 12808131]; DDX41 (BIND) [PMID 12808131]; DDX5 (BIND) [PMID 12808131]; DEF6 (BIND) [PMID 12808131]; DEGS1 (BIND) [PMID 12808131]; DGCR6 (BIND) [PMID 12808131].
MAX interacts with DIABLO (BIND) [PMID 12808131]; DIMT1 (BIND) [PMID 12808131]; DLX2 (BIND) [PMID 12808131]; DMAC2L (BIND) [PMID 12808131]; DMAP1 (BIND/IntAct/BioGRID) [PMID 12808131, 20946988, 25609649, 29028833]; DMTF1 (BIND) [PMID 12808131]; DNAI1 (BIND) [PMID 12808131]; DNAJA2 (BIND) [PMID 12808131]; DNAJB9 (BIND) [PMID 12808131]; DNMT3L (BioGRID) [PMID 24952347]; DPAGT1 (BIND) [PMID 12808131]; DPF3 (BIND) [PMID 12808131]; DPM1 (BIND) [PMID 12808131]; DPM2 (BIND) [PMID 12808131]; DPP3 (BIND) [PMID 12808131]; DPYSL3 (BIND) [PMID 12808131]; DR1 (BIND) [PMID 12808131]; DRG1 (BIND) [PMID 12808131]; DRG2 (IntAct) [PMID 20195357]; DUS4L (BIND) [PMID 12808131]; DYNC1H1 (IntAct/BioGRID) [PMID 20195357, 22939629]; DYNC1LI1 (BIND) [PMID 12808131]; DZIP3 (IntAct/BioGRID) [PMID 27173435]; E2F6 (IntAct/DIP/BioGRID/HPRD) [PMID 12004135, 17468742, 24981860, 25609649, 27705803, 29028833 and 1 more]; EEA1 (BIND) [PMID 12808131].
MAX interacts with EEF1D (IntAct/BioGRID) [PMID 25609649]; EEF1E1 (BIND) [PMID 12808131]; EEF2 (IntAct) [PMID 20195357]; EFTUD2 (BIND) [PMID 12808131]; EHMT1 (BioGRID/HPRD) [PMID 12004135, 35831314]; EHMT2 (DIP/BioGRID) [PMID 17468742, 35831314]; EIF2S1 (BIND) [PMID 12808131]; EIF2S3 (BIND) [PMID 12808131]; EIF3I (BIND) [PMID 12808131]; EIF3K (BIND) [PMID 12808131]; EIF4E2 (BIND) [PMID 12808131]; EIF4ENIF1 (BIND) [PMID 12808131]; EIF4H (BIND) [PMID 12808131]; ELL (BIND) [PMID 12808131]; ELOA (BIND) [PMID 12808131]; ELOVL1 (BIND) [PMID 12808131]; ELP1 (BIND) [PMID 12808131]; EMC8 (BIND) [PMID 12808131]; ENO2 (BIND) [PMID 12808131]; ENOPH1 (BIND) [PMID 12808131]; ENTPD7 (BIND) [PMID 12808131]; EP300 (BioGRID) [PMID 16126174, 16287840, 17217336]; EP400 (IntAct/BioGRID) [PMID 11509179, 20946988, 25609649, 29028833, 33961781]; EPAS1 (IntAct/BioGRID/HPRD) [PMID 17418410]; EPC1 (BIND/BioGRID) [PMID 12808131, 29028833, 33961781].
MAX interacts with EPC2 (BioGRID) [PMID 29028833, 33961781]; EPM2A (BIND) [PMID 12808131]; ERCC6 (BIND) [PMID 12808131]; ERLIN1 (BIND) [PMID 12808131]; ERO1A (BIND) [PMID 12808131]; ERO1B (BIND) [PMID 12808131]; ETF1 (BIND) [PMID 12808131]; ETFA (BIND) [PMID 12808131]; EXO1 (BIND) [PMID 12808131]; EXOSC1 (BIND) [PMID 12808131]; EXOSC5 (BIND) [PMID 12808131]; EZH2 (BioGRID) [PMID 35210568]; F11R (BIND) [PMID 12808131]; FADS3 (BIND) [PMID 12808131]; FANCF (BIND) [PMID 12808131]; FARP2 (BioGRID) [PMID 32203420]; FBXO5 (BIND) [PMID 12808131]; FBXW11 (IntAct/BioGRID) [PMID 25332235, 27705803]; FBXW7 (BioGRID) [PMID 25720964]; FEV (IntAct/BioGRID) [PMID 35140242]; FHOD1 (BIND) [PMID 12808131]; FKBP11 (BIND) [PMID 12808131]; FKBP2 (BIND) [PMID 12808131]; FLOT2 (BIND) [PMID 12808131]; FOXC1 (BioGRID) [PMID 34551306].
MAX interacts with FOXK1 (IntAct/BioGRID) [PMID 25609649]; FOXK2 (IntAct/BioGRID) [PMID 25609649]; FOXR1 (IntAct/BioGRID) [PMID 25609649]; FOXR2 (IntAct/BioGRID) [PMID 25609649, 28514442, 33961781]; FPGS (BIND) [PMID 12808131]; FPGT (BIND) [PMID 12808131]; FRY (BIND) [PMID 12808131]; FTH1 (IntAct/BioGRID) [PMID 20195357]; FTSJ1 (BIND) [PMID 12808131]; FUS (IntAct/BioGRID) [PMID 20195357]; FXR1 (BIND) [PMID 12808131]; FXR2 (BIND) [PMID 12808131]; FZD5 (BIND) [PMID 12808131]; GABARAP (BIND) [PMID 12808131]; GABBR1 (IntAct/BioGRID) [PMID 20195357]; GABPA (BIND) [PMID 12808131]; GADD45A (BIND) [PMID 12808131]; GADD45B (BIND) [PMID 12808131]; GAK (BIND) [PMID 12808131]; GALC (BIND) [PMID 12808131]; GALNS (BIND) [PMID 12808131]; GARS1 (BIND) [PMID 12808131]; GATB (BIND) [PMID 12808131]; GCFC2 (BIND) [PMID 12808131]; GCLC (BIND) [PMID 12808131].
MAX interacts with GDAP1 (BIND) [PMID 12808131]; GDE1 (BIND) [PMID 12808131]; GEMIN2 (BIND) [PMID 12808131]; GGH (BIND) [PMID 12808131]; GGT7 (IntAct) [PMID 20195357]; GINS1 (BIND) [PMID 12808131]; GINS2 (BIND) [PMID 12808131]; GIT2 (IntAct/BioGRID) [PMID 27173435]; GLOD4 (IntAct/BioGRID) [PMID 24981860]; GLRA3 (BIND) [PMID 12808131]; GLT8D1 (BIND) [PMID 12808131]; GMDS (BIND) [PMID 12808131]; GMIP (BIND) [PMID 12808131]; GMPPB (BIND) [PMID 12808131]; GNA12 (BIND) [PMID 12808131]; GNB1L (BIND) [PMID 12808131]; GNL1 (BIND) [PMID 12808131]; GNL3 (BIND) [PMID 12808131]; GNPAT (BIND) [PMID 12808131]; GNS (BIND) [PMID 12808131]; GOLGA5 (BIND/IntAct/BioGRID) [PMID 12808131, 27173435]; GPALPP1 (BIND) [PMID 12808131]; GPN3 (BIND) [PMID 12808131]; GPR132 (BIND) [PMID 12808131]; GPSM3 (BIND) [PMID 12808131].
MAX interacts with GRHPR (BIND) [PMID 12808131]; GRIPAP1 (IntAct/BioGRID) [PMID 27173435]; GRK4 (BIND) [PMID 12808131]; GRK6 (BIND) [PMID 12808131]; GRN (IntAct) [PMID 32814053]; GSTO1 (BIND) [PMID 12808131]; GTF2H1 (BIND) [PMID 12808131]; GTF3C4 (BIND) [PMID 12808131]; GTF3C5 (BIND) [PMID 12808131]; GYS1 (BIND) [PMID 12808131]; H2AC11 (BIND) [PMID 12808131]; H2AC13 (BIND) [PMID 12808131]; H2AC14 (BIND) [PMID 12808131]; H2AC15 (BIND) [PMID 12808131]; H2AC16 (BIND) [PMID 12808131]; H2AC17 (BIND) [PMID 12808131]; H2AC20 (BIND) [PMID 12808131]; H2AC6 (BIND) [PMID 12808131]; H2AX (BIND) [PMID 12808131]; H2AZ1 (BIND) [PMID 12808131]; H2BC10 (BIND) [PMID 12808131]; H2BC11 (BIND) [PMID 12808131]; H2BC14 (BIND) [PMID 12808131]; H2BC15 (BIND) [PMID 12808131]; H2BC17 (BIND) [PMID 12808131].
MAX interacts with H2BC21 (BIND) [PMID 12808131]; H2BC4 (BIND) [PMID 12808131]; H2BC6 (BIND) [PMID 12808131]; H2BC7 (BIND) [PMID 12808131]; H2BC8 (BIND) [PMID 12808131]; H2BC9 (BIND) [PMID 12808131]; H3-3A (BioGRID) [PMID 36089195]; H3-3B (BioGRID) [PMID 36089195]; H4C1 (BioGRID) [PMID 30804502]; H4C11 (BioGRID) [PMID 30804502]; H4C12 (BioGRID) [PMID 30804502]; H4C13 (BioGRID) [PMID 30804502]; H4C14 (BioGRID) [PMID 30804502]; H4C15 (BioGRID) [PMID 30804502]; H4C16 (BioGRID) [PMID 30804502]; H4C2 (BioGRID) [PMID 30804502]; H4C3 (BioGRID) [PMID 30804502]; H4C4 (BioGRID) [PMID 30804502]; H4C5 (BioGRID) [PMID 30804502]; H4C6 (BioGRID) [PMID 30804502]; H4C8 (BioGRID) [PMID 30804502]; H4C9 (BioGRID) [PMID 30804502]; H6PD (BIND) [PMID 12808131]; HACL1 (BIND) [PMID 12808131]; HADHA (BioGRID) [PMID 35831314].
MAX interacts with HADHB (BIND) [PMID 12808131]; HARS1 (BIND) [PMID 12808131]; HAUS6 (IntAct/BioGRID) [PMID 27173435]; HAX1 (BIND) [PMID 12808131]; HCFC1 (BioGRID) [PMID 35831314]; HCFC2 (BIND) [PMID 12808131]; HDAC1 (DIP) [PMID 17468742, 18003922]; HDAC2 (IntAct/DIP/BioGRID) [PMID 17468742, 27705803]; HDAC5 (IntAct) [PMID 20195357]; HDAC6 (BIND) [PMID 12808131]; HEBP1 (BIND) [PMID 12808131]; HERC3 (BIND) [PMID 12808131]; HIF1A (IntAct/BioGRID/HPRD) [PMID 17418410]; HIRA (BioGRID) [PMID 23602572]; HK1 (IntAct) [PMID 20195357]; HLA-F (BIND) [PMID 12808131]; HMBS (BIND) [PMID 12808131]; HMG20A (BIND/IntAct/BioGRID) [PMID 12808131, 27173435]; HMGB1 (BIND) [PMID 12808131]; HMMR (BIND) [PMID 12808131]; HNRNPA1 (BIND) [PMID 12808131]; HNRNPA2B1 (IntAct) [PMID 20195357]; HNRNPDL (BIND) [PMID 12808131]; HNRNPH1 (BioGRID) [PMID 26760575]; HNRNPH2 (BioGRID) [PMID 22939629].
MAX interacts with HNRNPU (BioGRID) [PMID 19578763]; HNRNPUL1 (BIND) [PMID 12808131]; HOOK2 (BIND) [PMID 12808131]; HOXA1 (BIND) [PMID 12808131]; HRH3 (BIND) [PMID 12808131]; HS3ST2 (BIND) [PMID 12808131]; HSD17B12 (BIND) [PMID 12808131]; HSD17B14 (BioGRID) [PMID 33961781]; HSF2BP (BIND) [PMID 12808131]; HSP90AA1 (BioGRID) [PMID 22939624]; HSP90AB1 (IntAct) [PMID 22939624]; HSP90B1 (BIND) [PMID 12808131]; HSPA14 (BIND) [PMID 12808131]; HSPA1A (BioGRID) [PMID 20946988]; HSPA1B (BioGRID) [PMID 20946988]; HSPA7 (BioGRID) [PMID 20946988]; HSPA8 (BIND) [PMID 12808131]; HSPA9 (BIND) [PMID 12808131]; HSPB1 (IntAct) [PMID 32814053]; HSPB2 (BioGRID) [PMID 33961781]; HSPBP1 (BIND) [PMID 12808131]; HSPE1 (BIND) [PMID 12808131]; HUS1 (BIND) [PMID 12808131]; IDH3B (BIND) [PMID 12808131]; IER2 (BIND) [PMID 12808131].
MAX interacts with IER5 (BIND) [PMID 12808131]; IFI30 (BIND) [PMID 12808131]; IFNAR1 (BIND) [PMID 12808131]; IFNGR1 (BIND) [PMID 12808131]; IGBP1 (BIND) [PMID 12808131]; IL10RB (BIND) [PMID 12808131]; IL17C (BIND) [PMID 12808131]; IL36A (IntAct) [PMID 33179750]; ILK (BIND) [PMID 12808131]; ING1 (BIND) [PMID 12808131]; ING3 (BioGRID) [PMID 29028833, 33961781]; IPO8 (BIND) [PMID 12808131]; IRF3 (BIND) [PMID 12808131]; ITGB3BP (BIND) [PMID 12808131]; IVNS1ABP (BIND) [PMID 12808131]; JARID2 (BIND) [PMID 12808131]; JRKL (BIND) [PMID 12808131]; JUN (IntAct/BioGRID) [PMID 27173435]; JUP (BioGRID) [PMID 35831314]; KAT2A (DIP/BioGRID) [PMID 10611234, 12660246]; KAT5 (DIP/BioGRID) [PMID 18003922, 20946988, 29028833, 33961781]; KCNH4 (BIND) [PMID 12808131]; KDM1A (IntAct/BioGRID) [PMID 27173435]; KDM5A (BIND) [PMID 12808131]; KDM5C (BIND/IntAct/DIP/BioGRID) [PMID 12808131, 17468742, 26496610].
MAX interacts with KEAP1 (BIND) [PMID 12808131]; KHK (BIND) [PMID 12808131]; KHSRP (BIND) [PMID 12808131]; KIF11 (BIND) [PMID 12808131]; KIF15 (BIND) [PMID 12808131]; KIF1B (IntAct) [PMID 32814053]; KIF20A (BIND) [PMID 12808131]; KIF20B (BIND) [PMID 12808131]; KIF3A (BioGRID) [PMID 35831314]; KIF3C (BIND) [PMID 12808131]; KITLG (BIND) [PMID 12808131]; KLF16 (IntAct/BioGRID) [PMID 35140242]; KLF8 (IntAct/BioGRID) [PMID 35140242]; KLF9 (IntAct/BioGRID) [PMID 35140242]; KMT2D (BioGRID) [PMID 22939629]; KPNA3 (BIND) [PMID 12808131]; KPNA5 (BIND) [PMID 12808131]; KPNB1 (BioGRID) [PMID 35831314]; L3MBTL1 (DIP) [PMID 17468742]; L3MBTL2 (IntAct/BioGRID) [PMID 24981860, 25609649, 27705803, 29028833, 33961781]; LAGE3 (BIND) [PMID 12808131]; LAMP1 (BIND) [PMID 12808131]; LAMTOR5 (BIND) [PMID 12808131]; LANCL1 (BIND) [PMID 12808131]; LATS1 (BIND/BioGRID) [PMID 12808131, 35941108].
MAX interacts with LDHA (BIND) [PMID 12808131]; LGALS1 (BIND) [PMID 12808131]; LIG3 (IntAct/BioGRID) [PMID 25609649]; LIN7C (BIND) [PMID 12808131]; LIPT1 (BIND) [PMID 12808131]; LNPEP (BIND) [PMID 12808131]; LRCH4 (BIND) [PMID 12808131]; LSM1 (BIND) [PMID 12808131]; LSM3 (BIND) [PMID 12808131]; LSM8 (BIND) [PMID 12808131]; LSP1 (BIND) [PMID 12808131]; LSR (BIND) [PMID 12808131]; LTA4H (BIND) [PMID 12808131]; LY86 (BIND) [PMID 12808131]; LZTFL1 (BIND) [PMID 12808131]; LZTR1 (BIND) [PMID 12808131]; M6PR (BIND) [PMID 12808131]; MACROH2A1 (BIND/IntAct/BioGRID) [PMID 12808131, 25609649]; MAD1L1 (HPRD) [PMID 10229200]; MAD2L1 (BIND) [PMID 12808131]; MADD (BIND) [PMID 12808131]; MAEA (BIND) [PMID 12808131]; MAFF (BIND) [PMID 12808131]; MAGEF1 (BIND) [PMID 12808131]; MAGOH (BIND) [PMID 12808131].
MAX interacts with MAN2A1 (BIND) [PMID 12808131]; MANF (BIND) [PMID 12808131]; MAP2K5 (BIND) [PMID 12808131]; MAP2K7 (BIND) [PMID 12808131]; MAP3K20 (BIND) [PMID 12808131]; MAP3K5 (BIND) [PMID 12808131]; MAP4K5 (BIND) [PMID 12808131]; MAPK14 (IntAct/BioGRID/HPRD) [PMID 7479834, 25241761]; MAPK7 (BIND) [PMID 12808131]; MAPRE1 (BIND) [PMID 12808131]; MAPRE2 (BIND) [PMID 12808131]; MARS1 (BIND) [PMID 12808131]; MAT2A (BIND) [PMID 12808131]; MAT2B (BIND) [PMID 12808131]; MBD4 (BIND) [PMID 12808131]; MBNL1 (BIND) [PMID 12808131]; MBTD1 (BioGRID) [PMID 29028833, 33961781]; MCCC2 (BIND) [PMID 12808131]; MCF2L2 (IntAct/BioGRID) [PMID 32203420]; MCM3 (BIND) [PMID 12808131]; MCM5 (BIND) [PMID 12808131]; MCM7 (IntAct) [PMID 17314511]; MDH1 (BIND) [PMID 12808131]; MEAF6 (BioGRID) [PMID 29028833]; MECP2 (IntAct/BioGRID) [PMID 25609649].
MAX interacts with MED17 (BIND) [PMID 12808131]; MED20 (BIND) [PMID 12808131]; METTL1 (BIND) [PMID 12808131]; METTL13 (BIND) [PMID 12808131]; MFAP1 (BIND) [PMID 12808131]; MFNG (BIND) [PMID 12808131]; MGA (IntAct/DIP/BioGRID) [PMID 17468742, 20936779, 21988832, 24981860, 25609649, 27705803 and 2 more]; MGAT2 (BIND) [PMID 12808131]; MKLN1 (BIND) [PMID 12808131]; MKNK1 (BIND) [PMID 12808131]; MKRN1 (BIND) [PMID 12808131]; MLX (BIND) [PMID 12808131]; MMP13 (BIND) [PMID 12808131]; MMP15 (BIND) [PMID 12808131]; MMP8 (BIND) [PMID 12808131]; MMS19 (BIND) [PMID 12808131]; MNT (IntAct/BioGRID/HPRD) [PMID 9184233, 18271930, 20946988, 25609649, 27705803, 29028833 and 1 more]; MOAP1 (BIND) [PMID 12808131]; MOCS2 (BIND) [PMID 12808131]; MOCS3 (BIND) [PMID 12808131]; MORC2 (IntAct/BioGRID) [PMID 25609649]; MORF4L1 (BioGRID) [PMID 29028833]; MORF4L2 (BioGRID) [PMID 29028833]; MPC1 (BIND) [PMID 12808131]; MPHOSPH6 (BIND) [PMID 12808131].
MAX interacts with MPHOSPH8 (IntAct) [PMID 20195357]; MRGBP (BioGRID) [PMID 29028833]; MRPL40 (BIND) [PMID 12808131]; MRPS12 (BIND) [PMID 12808131]; MRTO4 (BIND) [PMID 12808131]; MSH2 (BIND/IntAct/BioGRID/HPRD) [PMID 12584560, 12808131, 25241761]; MST1R (BIND) [PMID 12808131]; MT2A (BIND) [PMID 12808131]; MT3 (BIND) [PMID 12808131]; MTERF1 (IntAct/BioGRID) [PMID 25609649]; MTF2 (BIND) [PMID 12808131]; MTHFD1 (BIND) [PMID 12808131]; MTOR (BIND) [PMID 12808131]; MXD1 (BIND/IntAct/BioGRID/HPRD) [PMID 8224841, 8425218, 9528857, 9886493, 10229200, 11602341 and 12 more]; MXD3 (IntAct/BioGRID/HPRD) [PMID 8521822, 9184233, 9528857, 10229200, 10593926, 10918583 and 4 more]; MXD4 (IntAct/BioGRID) [PMID 9528857, 10229200, 10593926, 25609649, 27705803, 29028833 and 1 more]; MXI1 (BIND/IntAct/DIP/BioGRID/HPRD) [PMID 7954804, 9184233, 9528857, 10229200, 10593926, 15467743 and 9 more]; MYBBP1A (BIND) [PMID 12808131]; MYC (BIND/IntAct/DIP/BioGRID/HPRD) [PMID 2006410, 8224841, 8266081, 9184233, 9528857, 9680483 and 63 more]; MYCBP (BIND) [PMID 12808131]; MYCL (IntAct/BioGRID/HPRD) [PMID 2006410, 10229200, 27705803, 29028833]; MYCN (IntAct/DIP/BioGRID/HPRD) [PMID 1935896, 2006410, 10229200, 10597290, 17289033, 18003922 and 9 more]; MYL9 (HPRD) [PMID 12391307]; MYOD1 (BIND) [PMID 12808131]; NACA (BIND) [PMID 12808131].